Organism: Candida albicans SC5314
Source: Gene Ontology annotations
Aspect: molecular function
Evidence codes: IBA biological aspect of ancestor

Genes annotated directly (1):
- IDI1: enables, IBA

GO term: isopentenyl-diphosphate delta-isomerase activity
Catalysis of the reaction: isopentenyl diphosphate = dimethylallyl diphosphate.
Identifier: GO:0004452
Synonyms: isopentenyl-diphosphate D-isomerase activity
Parent terms: is a intramolecular oxidoreductase activity, transposing C=C bonds
